neuropeptide hormone activity (GO:0005184)
Danio rerio, FishEnrichr library GO Molecular Function 2018

Set type: genes annotated to a Gene Ontology molecular function

Genes (17):
adcyap1a, adcyap1b, agrp, ccka, cckb, gal, ghrh, npffl, npy, pomca, pomcb, pyya, pyyb, si:rp71-1c10, spx, vip, vipb
